Organism: Homo sapiens
Source: Harmonizome dataset CTD Gene-Chemical Interactions
Set type: chemical
Association: gene-chemical associations by manual literature curation
Measurement: association by literature curation

Genes (11):
CAV1 CDH2 CYP1A1 CYP1A2 ICAM1 IL1B MMP9 NCF1 RASD1 SOD2 TGFB1

Set: 2,2'-(hydroxynitrosohydrazono)bis-ethanamine
Link: http://ctdbase.org/detail.go?type=chem&acc=C094210
